# Ureteral duplication

Organism: Homo sapiens
Source: Human Phenotype Ontology gene annotations

A developmental anomaly characterized by the presence of two, instead of one, ureter connecting a kidney to the bladder.

Genes with this phenotype in their diseases (42):
- NODAL (nodal growth differentiation factor): heterotaxy, visceral, 5, autosomal (OMIM:270100, 1/35)
- FUZ (fuzzy planar cell polarity protein): Caudal regression syndrome (ORPHA:3027, frequent)
- KCTD1 (potassium channel tetramerization domain containing 1): Scalp-ear-nipple syndrome (ORPHA:2036, occasional)
- ZMPSTE24 (zinc metallopeptidase STE24): Restrictive dermopathy (ORPHA:1662, occasional); restrictive dermopathy 1 (OMIM:275210)
- TXNDC15 (thioredoxin domain containing 15): Meckel syndrome (ORPHA:564, occasional)
- IFT140 (intraflagellar transport 140): short-rib thoracic dysplasia 9 with or without polydactyly (OMIM:266920, 1/1)
- B9D2 (B9 domain containing 2): Meckel syndrome (ORPHA:564, occasional)
- CPT2 (carnitine palmitoyltransferase 2): carnitine palmitoyl transferase II deficiency, neonatal form (OMIM:608836)
- TCTN1 (tectonic family member 1): Meckel syndrome (ORPHA:564, occasional)
- CEP290 (centrosomal protein 290): Meckel syndrome (ORPHA:564, occasional)
- KMT2D (lysine methyltransferase 2D): Kabuki syndrome 1 (OMIM:147920, 1/13)
- RBM8A (RNA binding motif protein 8A): thrombocytopenia-absent radius syndrome (OMIM:274000, 1/34)
- LMNA (lamin A/C): Restrictive dermopathy (ORPHA:1662, occasional)
- TCTN2 (tectonic family member 2): Meckel syndrome (ORPHA:564, occasional)
- NCAPG2 (non-SMC condensin II complex subunit G2): Khan-Khan-Katsanis syndrome (OMIM:618460, 1/2)
- GPC3 (glypican 3): Simpson-Golabi-Behmel syndrome (ORPHA:373, frequent)
- APC2 (APC regulator of Wnt signaling pathway 2): Sotos syndrome (ORPHA:821, very rare)
- KDM6A (lysine demethylase 6A): Kabuki syndrome 1 (OMIM:147920, 1/13)
- PIGN (phosphatidylinositol glycan anchor biosynthesis class N): multiple congenital anomalies-hypotonia-seizures syndrome 1 (OMIM:614080)
- VANGL1 (VANGL planar cell polarity protein 1): Caudal regression syndrome (ORPHA:3027, frequent)
- AXIN1 (axin 1): caudal duplication (OMIM:607864)
- CC2D2A (coiled-coil and C2 domain containing 2A): Meckel syndrome (ORPHA:564, occasional)
- SPINT2 (serine peptidase inhibitor, Kunitz type 2): congenital secretory sodium diarrhea 3 (OMIM:270420, occasional)
- B3GLCT (beta 3-glucosyltransferase): Peters plus syndrome (OMIM:261540); Peters plus syndrome (ORPHA:709, occasional)
- TMEM237 (transmembrane protein 237): Meckel syndrome (ORPHA:564, occasional)
- TMEM107 (transmembrane protein 107): Meckel syndrome (ORPHA:564, occasional)
- TCTN3 (tectonic family member 3): Meckel syndrome (ORPHA:564, occasional)
- GATA6 (GATA binding protein 6): Pancreatic hypoplasia-diabetes-congenital heart disease syndrome (ORPHA:2255, very rare); heart defects, congenital, and other congenital anomalies (OMIM:600001, 1/4)
- TMEM216 (transmembrane protein 216): Meckel syndrome (ORPHA:564, occasional)
- RPGRIP1 (RPGR interacting protein 1): Meckel syndrome (ORPHA:564, occasional)
- GPC4 (glypican 4): Simpson-Golabi-Behmel syndrome (ORPHA:373, frequent)
- TMEM67 (transmembrane protein 67): Meckel syndrome (ORPHA:564, occasional)
- MKS1 (MKS transition zone complex subunit 1): Meckel syndrome (ORPHA:564, occasional)
- RPGRIP1L (RPGRIP1 like): Meckel syndrome (ORPHA:564, occasional)
- NSD1 (nuclear receptor binding SET domain protein 1): Sotos syndrome (ORPHA:821, very rare)
- PSMD12 (proteasome 26S subunit, non-ATPase 12): Stankiewicz-Isidor syndrome (OMIM:617516, 1/4)
- B9D1 (B9 domain containing 1): Meckel syndrome (ORPHA:564, occasional)
- SOS1 (SOS Ras/Rac guanine nucleotide exchange factor 1): Noonan syndrome 4 (OMIM:610733, 1/13)
- TMEM231 (transmembrane protein 231): Meckel syndrome (ORPHA:564, occasional)
- SLC6A17 (solute carrier family 6 member 17): Progressive essential tremor-speech impairment-facial dysmorphism-intellectual disability-abnormal behavior syndrome (ORPHA:457212, occasional); intellectual developmental disorder, autosomal recessive 48 (OMIM:616269, 1/3)
- CSPP1 (centrosome and spindle pole associated protein 1): Meckel syndrome (ORPHA:564, occasional)
- PORCN (porcupine O-acyltransferase): focal dermal hypoplasia (OMIM:305600)

Further genes annotated to more specific terms (5):
- PAK2 (p21 (RAC1) activated kinase 2)
- PBX1 (PBX homeobox 1)
- SOX17 (SRY-box transcription factor 17)
- COL18A1 (collagen type XVIII alpha 1 chain)
- FIBP (FGF1 intracellular binding protein)

Identifier: HP:0000073
Synonyms: Double ureter
Parent terms: is a Abnormal ureter morphology
Child terms with annotated genes: Ureter duplex (1); Bifid ureter (5)
